Organism: Mus musculus (genes given as human orthologs)
Source: Harmonizome dataset MPO Gene-Phenotype Associations
Set type: phenotype
Association: gene-phenotype associations from phenotyping studies of knockout mice
Measurement: association by various assays depending on phenotype

Genes (188):
ACAN, ACVR2B, ANO6, ARL4D, ARSB, AXIN1, BLZF1, BMAL1, BMP4, BMP5, BMP7, BMPER, BMPR2, BPNT2, BRCA2, CACNA1S, CBFB, CBX2, CCN2, CDKN1C, CDX1, CDX2, CHSY1, COL1A1, COL2A1,
CREB3L1, CREBBP, CYP26A1, DEAF1, DERL2, DLK1, DLL3, DLX5, DMRT2, DPPA4, DSCC1, DVL2, DYM, EFNB1, EN1, EVC, EVC2, EYA1, FBN1, FGF18, FGF23, FGF9, FGFR1, FGFR3, FKBP8,
FOXC1, FOXC2, FRAS1, FST, FSTL1, FUZ, GDF11, GJA1, GLI2, GNAI3, GSC, HES7, HOXA10, HOXA11, HOXA4, HOXA5, HOXA6, HOXA9, HOXB6, HOXB7, HOXB8, HOXB9, HOXC10, HOXC4, HOXC8,
HOXC9, HOXD4, HOXD8, HSPG2, IDUA, IFT27, IFT80, IHH, ITPK1, KAT2A, KDM7A, KIF7, KMT2A, LBR, LFNG, LMNA, LRP6, MAP3K4, MBTD1, MDFI, MEOX1, MESP2, MKS1, MLLT3, MSGN1,
MTF2, MYF5, MYF6, MYOG, MYSM1, NABP2, NACC1, NDC1, NKX3-2, NOG, NPR2, NRARP, OAS1, OSTM1, PAX1, PAX3, PCGF2, PCSK5, PDGFRA, PDS5A, PDS5B, PGAP1, PHC2, PHEX, PHOSPHO1,
PITX2, PNN, POFUT1, POSTN, PPP5C, PSEN1, PSIP1, PTCH1, PTHLH, PTK7, RAI1, RARG, RING1, RIPPLY2, ROR2, RPL38, RPS7, RUNX2, RYR1, SC5D, SCHIP1, SCMH1, SEMA3A, SHH, SIK3,
SIX1, SLC25A30, SMAD3, SMARCAD1, SMPD3, SOX11, SOX5, SP7, SPNS2, SSBP3, TASP1, TBX18, TBX6, TBXT, TCF15, TERT, TFAP2A, TGFB2, TGFBR3, TMEM107, TRAF4, TRPS1, TTC21B, TULP3, TWIST1,
UNCX, VANGL2, WDR19, WDR35, WFIKKN1, WNT5A, WNT7A, XYLT1, ZBTB16, ZC3HC1, ZEB1, ZIC3, ZMPSTE24

Gene list: abnormal rib morphology
any structural anomaly of the bones forming the bony wall of the chest (Mammalian Phenotype Ontology, MP_0000150)
Link: http://www.informatics.jax.org/searches/Phat.cgi?id=MP:0000150
